hyperargininemia
Xenopus tropicalis, Alliance of Genome Resources disease annotations

An urea cycle disorder that involves arginase deficiency resulting in elevated levels of plasma arginine.

Identifier: DOID:9278
Synonyms: ARG1 deficiencies; ARG1 deficiency; arginase deficiencies; Arginase Deficiency; arginase deficiency disease; arginase deficiency diseases
Parent terms: is a urea cycle disorder
Evidence codes: IEA electronic annotation

Associated genes (2):
- arg1 (arginase 1): implicated via orthology, IEA based on ARG1 (Hsa); IEA based on ARG1 (Hsa), Arg (Dme), Arg1 (Mmu), argn-1 (Cel)
- arg2 (arginase 2): implicated via orthology, IEA based on Arg (Dme), argn-1 (Cel)
